Phenotype: pancreatic A cell
Species: Danio rerio
Database: ZFIN single-gene phenotypes, by affected structure or process
Identifier: ZFA:0009104
Synonyms: alpha cell
Parent terms: is a glucagon secreting cell; part of pancreatic system
Aspect: zebrafish anatomy

Genes whose perturbation gives this phenotype (10):
- pax4 (paired box 4): (increased amount) WT + MO1-pax4 ZDB-PUB-121220-40
- bbs1 (Bardet-Biedl syndrome 1): (decreased amount) TU + MO1-bbs1 ZDB-PUB-151024-3
- bbs4 (Bardet-Biedl syndrome 4): (decreased amount) TU + MO1-bbs4 ZDB-PUB-151024-3
- hhex (hematopoietically expressed homeobox): (increased amount) hhex<s721/s721> ZDB-PUB-191108-32; (increased amount) hhex<s721/s721>; gz19Tg ZDB-PUB-191108-32
- tm4sf4 (transmembrane 4 L six family member 4): (increased amount) WT + MO2-tm4sf4 ZDB-PUB-110719-2
- arxa (aristaless related homeobox a): (decreased amount) WT + MO3-arxa ZDB-PUB-121220-40
- gcgra (glucagon receptor a): (hyperplastic) gcgra<vu600/vu600>; ia1Tg ZDB-PUB-151009-4; (cell population proliferation increased rate) gcgra<vu600/vu600>; ia1Tg ZDB-PUB-151009-4
- myt1b (myelin transcription factor 1b): (decreased amount) myt1b<ulg029/ulg029> ZDB-PUB-170323-8
- pax6b (paired box 6b): (decreased amount) pax6b<sa86/sa86> ZDB-PUB-200902-4; (increased amount) pax6b<sa86/sa86> ZDB-PUB-200902-4; (decreased amount) pax6b<sa86/sa86> ZDB-PUB-100302-2; 3 more
- gcgrb (glucagon receptor b): (hyperplastic) gcgrb<vu601/vu601>; ia1Tg ZDB-PUB-151009-4; (cell population proliferation increased rate) gcgrb<vu601/vu601>; ia1Tg ZDB-PUB-151009-4
